altered cytochrome absorption spectrum
Schizosaccharomyces pombe, PomBase single-locus phenotype annotations

A phenotype in which the spectrum of light absorption observed in whole cells or isolated mitochondria, and attributed to cytochromes present, differs from wild type.

Identifier: FYPO:0003324
Parent terms: is a abnormal phenotype

Genes whose perturbation gives this phenotype (1):
- coq8 (protein kinase COQ8): coq8delta (deletion, Other) PMID:8668131
